# transforming growth factor beta receptor signaling pathway (GO:0007179)

Organism: Homo sapiens
Source: miEAA, GO Annotations indirect mature

microRNAs (1247):
hsa-let-7a-2-3p, hsa-let-7a-3p, hsa-let-7a-5p, hsa-let-7b-3p, hsa-let-7b-5p, hsa-let-7c-3p, hsa-let-7c-5p, hsa-let-7d-5p, hsa-let-7e-5p, hsa-let-7f-1-3p, hsa-let-7f-2-3p, hsa-let-7f-5p, hsa-let-7g-3p, hsa-let-7g-5p, hsa-let-7i-5p, hsa-miR-1-3p, hsa-miR-100-5p, hsa-miR-101-3p, hsa-miR-101-5p, hsa-miR-103a-3p, hsa-miR-105-5p, hsa-miR-106a-3p, hsa-miR-106a-5p, hsa-miR-106b-3p, hsa-miR-106b-5p,
hsa-miR-107, hsa-miR-10a-5p, hsa-miR-10b-5p, hsa-miR-1178-3p, hsa-miR-1180-3p, hsa-miR-1180-5p, hsa-miR-1181, hsa-miR-1184, hsa-miR-1185-1-3p, hsa-miR-1185-2-3p, hsa-miR-1197, hsa-miR-1200, hsa-miR-1205, hsa-miR-1207-3p, hsa-miR-1207-5p, hsa-miR-122-5p, hsa-miR-1224-5p, hsa-miR-1225-3p, hsa-miR-1225-5p, hsa-miR-1226-5p, hsa-miR-1227-5p, hsa-miR-1228-3p, hsa-miR-1228-5p, hsa-miR-1229-5p, hsa-miR-122b-3p,
hsa-miR-1233-3p, hsa-miR-1233-5p, hsa-miR-1234-3p, hsa-miR-1237-3p, hsa-miR-1237-5p, hsa-miR-1238-3p, hsa-miR-124-3p, hsa-miR-124-5p, hsa-miR-1244, hsa-miR-1245a, hsa-miR-1245b-3p, hsa-miR-1247-3p, hsa-miR-1249-5p, hsa-miR-1250-3p, hsa-miR-1252-3p, hsa-miR-1253, hsa-miR-1255a, hsa-miR-1255b-2-3p, hsa-miR-1255b-5p, hsa-miR-125a-3p, hsa-miR-125a-5p, hsa-miR-125b-5p, hsa-miR-126-3p, hsa-miR-126-5p, hsa-miR-1260b,
hsa-miR-1264, hsa-miR-1266-3p, hsa-miR-1267, hsa-miR-127-3p, hsa-miR-1271-3p, hsa-miR-1273h-5p, hsa-miR-1275, hsa-miR-1276, hsa-miR-1277-5p, hsa-miR-128-1-5p, hsa-miR-128-2-5p, hsa-miR-128-3p, hsa-miR-1281, hsa-miR-1283, hsa-miR-1285-3p, hsa-miR-1285-5p, hsa-miR-1286, hsa-miR-1288-5p, hsa-miR-1289, hsa-miR-1292-3p, hsa-miR-1294, hsa-miR-1295b-3p, hsa-miR-1296-3p, hsa-miR-1296-5p, hsa-miR-1297,
hsa-miR-1301-3p, hsa-miR-1301-5p, hsa-miR-1302, hsa-miR-1304-3p, hsa-miR-1304-5p, hsa-miR-1305, hsa-miR-130a-3p, hsa-miR-130b-3p, hsa-miR-130b-5p, hsa-miR-132-3p, hsa-miR-1321, hsa-miR-1324, hsa-miR-133a-5p, hsa-miR-133b, hsa-miR-134-3p, hsa-miR-134-5p, hsa-miR-1343-3p, hsa-miR-1343-5p, hsa-miR-135a-3p, hsa-miR-135a-5p, hsa-miR-135b-5p, hsa-miR-136-3p, hsa-miR-137-3p, hsa-miR-138-1-3p, hsa-miR-138-2-3p,
hsa-miR-138-5p, hsa-miR-139-3p, hsa-miR-139-5p, hsa-miR-140-3p, hsa-miR-140-5p, hsa-miR-141-3p, hsa-miR-141-5p, hsa-miR-142-3p, hsa-miR-142-5p, hsa-miR-143-3p, hsa-miR-143-5p, hsa-miR-144-3p, hsa-miR-144-5p, hsa-miR-145-3p, hsa-miR-145-5p, hsa-miR-1468-3p, hsa-miR-146a-5p, hsa-miR-1470, hsa-miR-147a, hsa-miR-148a-3p, hsa-miR-148b-3p, hsa-miR-149-3p, hsa-miR-149-5p, hsa-miR-150-5p, hsa-miR-152-3p,
hsa-miR-153-3p, hsa-miR-153-5p, hsa-miR-154-5p, hsa-miR-155-3p, hsa-miR-155-5p, hsa-miR-1587, hsa-miR-15a-5p, hsa-miR-15b-5p, hsa-miR-16-1-3p, hsa-miR-16-5p, hsa-miR-17-5p, hsa-miR-181a-5p, hsa-miR-181b-2-3p, hsa-miR-181b-3p, hsa-miR-181b-5p, hsa-miR-181c-5p, hsa-miR-181d-3p, hsa-miR-181d-5p, hsa-miR-182-5p, hsa-miR-1827, hsa-miR-183-3p, hsa-miR-183-5p, hsa-miR-185-3p, hsa-miR-185-5p, hsa-miR-186-3p,
hsa-miR-186-5p, hsa-miR-187-5p, hsa-miR-188-5p, hsa-miR-18a-3p, hsa-miR-18a-5p, hsa-miR-18b-5p, hsa-miR-1908-5p, hsa-miR-1909-3p, hsa-miR-190a-3p, hsa-miR-1910-3p, hsa-miR-1910-5p, hsa-miR-1914-3p, hsa-miR-1915-5p, hsa-miR-192-3p, hsa-miR-192-5p, hsa-miR-193a-3p, hsa-miR-193b-3p, hsa-miR-194-3p, hsa-miR-195-5p, hsa-miR-196a-3p, hsa-miR-196a-5p, hsa-miR-196b-5p, hsa-miR-197-3p, hsa-miR-1972, hsa-miR-1976,
hsa-miR-199a-5p, hsa-miR-199b-5p, hsa-miR-19a-3p, hsa-miR-19a-5p, hsa-miR-19b-1-5p, hsa-miR-19b-2-5p, hsa-miR-19b-3p, hsa-miR-200a-3p, hsa-miR-200b-3p, hsa-miR-200c-3p, hsa-miR-202-3p, hsa-miR-202-5p, hsa-miR-203a-3p, hsa-miR-203b-3p, hsa-miR-204-3p, hsa-miR-204-5p, hsa-miR-205-5p, hsa-miR-2052, hsa-miR-206, hsa-miR-20a-5p, hsa-miR-20b-5p, hsa-miR-21-3p, hsa-miR-21-5p, hsa-miR-211-5p, hsa-miR-2110,
hsa-miR-2113, hsa-miR-2114-5p, hsa-miR-2115-3p, hsa-miR-2115-5p, hsa-miR-2116-3p, hsa-miR-212-3p, hsa-miR-214-5p, hsa-miR-215-5p, hsa-miR-216a-3p, hsa-miR-216a-5p, hsa-miR-216b-5p, hsa-miR-217-5p, hsa-miR-218-5p, hsa-miR-219b-3p, hsa-miR-22-3p, hsa-miR-221-3p, hsa-miR-221-5p, hsa-miR-222-3p, hsa-miR-223-3p, hsa-miR-223-5p, hsa-miR-224-5p, hsa-miR-2276-3p, hsa-miR-2276-5p, hsa-miR-23a-3p, hsa-miR-23a-5p,
hsa-miR-23b-3p, hsa-miR-23b-5p, hsa-miR-24-3p, hsa-miR-2467-3p, hsa-miR-25-3p, hsa-miR-25-5p, hsa-miR-2681-3p, hsa-miR-2681-5p, hsa-miR-2682-5p, hsa-miR-26a-5p, hsa-miR-26b-5p, hsa-miR-27a-3p, hsa-miR-27a-5p, hsa-miR-27b-3p, hsa-miR-27b-5p, hsa-miR-28-5p, hsa-miR-2909, hsa-miR-296-5p, hsa-miR-299-3p, hsa-miR-29a-3p, hsa-miR-29a-5p, hsa-miR-29b-1-5p, hsa-miR-29b-2-5p, hsa-miR-29b-3p, hsa-miR-29c-3p,
hsa-miR-300, hsa-miR-301a-3p, hsa-miR-301b-3p, hsa-miR-302a-3p, hsa-miR-302a-5p, hsa-miR-302b-3p, hsa-miR-302c-3p, hsa-miR-302d-3p, hsa-miR-302e, hsa-miR-302f, hsa-miR-3065-3p, hsa-miR-3065-5p, hsa-miR-30a-3p, hsa-miR-30a-5p, hsa-miR-30b-3p, hsa-miR-30b-5p, hsa-miR-30c-1-3p, hsa-miR-30c-2-3p, hsa-miR-30c-5p, hsa-miR-30d-3p, hsa-miR-30d-5p, hsa-miR-30e-3p, hsa-miR-30e-5p, hsa-miR-31-5p, hsa-miR-3117-3p,
hsa-miR-3118, hsa-miR-3119, hsa-miR-3120-3p, hsa-miR-3121-3p, hsa-miR-3121-5p, hsa-miR-3122, hsa-miR-3123, hsa-miR-3124-3p, hsa-miR-3127-3p, hsa-miR-3133, hsa-miR-3135b, hsa-miR-3136-5p, hsa-miR-3138, hsa-miR-3139, hsa-miR-3140-3p, hsa-miR-3147, hsa-miR-3148, hsa-miR-3150b-3p, hsa-miR-3151-3p, hsa-miR-3151-5p, hsa-miR-3153, hsa-miR-3154, hsa-miR-3156-5p, hsa-miR-3158-3p, hsa-miR-3158-5p,
hsa-miR-3160-3p, hsa-miR-3164, hsa-miR-3165, hsa-miR-3166, hsa-miR-3173-5p, hsa-miR-3178, hsa-miR-3179, hsa-miR-3180, hsa-miR-3180-3p, hsa-miR-3183, hsa-miR-3184-3p, hsa-miR-3184-5p, hsa-miR-3186-3p, hsa-miR-3187-3p, hsa-miR-3187-5p, hsa-miR-3190-5p, hsa-miR-3192-3p, hsa-miR-3196, hsa-miR-3198, hsa-miR-3199, hsa-miR-32-5p, hsa-miR-3200-5p, hsa-miR-3202, hsa-miR-323a-3p, hsa-miR-323b-3p,
hsa-miR-324-3p, hsa-miR-324-5p, hsa-miR-328-5p, hsa-miR-329-3p, hsa-miR-329-5p, hsa-miR-330-3p, hsa-miR-330-5p, hsa-miR-331-3p, hsa-miR-335-3p, hsa-miR-335-5p, hsa-miR-337-3p, hsa-miR-338-3p, hsa-miR-339-5p, hsa-miR-33a-3p, hsa-miR-33a-5p, hsa-miR-33b-5p, hsa-miR-340-5p, hsa-miR-342-3p, hsa-miR-342-5p, hsa-miR-34a-3p, hsa-miR-34a-5p, hsa-miR-34b-3p, hsa-miR-34b-5p, hsa-miR-34c-3p, hsa-miR-34c-5p,
hsa-miR-3529-3p, hsa-miR-3529-5p, hsa-miR-3609, hsa-miR-361-3p, hsa-miR-361-5p, hsa-miR-3613-3p, hsa-miR-3614-5p, hsa-miR-3616-5p, hsa-miR-362-3p, hsa-miR-3620-5p, hsa-miR-3621, hsa-miR-3622a-5p, hsa-miR-3622b-5p, hsa-miR-363-3p, hsa-miR-363-5p, hsa-miR-3646, hsa-miR-3649, hsa-miR-3652, hsa-miR-3657, hsa-miR-3658, hsa-miR-3659, hsa-miR-365a-3p, hsa-miR-365a-5p, hsa-miR-365b-5p, hsa-miR-3661,
hsa-miR-3663-3p, hsa-miR-3664-3p, hsa-miR-3665, hsa-miR-3666, hsa-miR-367-3p, hsa-miR-367-5p, hsa-miR-3670, hsa-miR-3671, hsa-miR-3678-3p, hsa-miR-3679-3p, hsa-miR-3680-3p, hsa-miR-3681-3p, hsa-miR-3682-5p, hsa-miR-3689a-3p, hsa-miR-3689b-3p, hsa-miR-3689c, hsa-miR-3689d, hsa-miR-369-3p, hsa-miR-369-5p, hsa-miR-3690, hsa-miR-3691-3p, hsa-miR-3691-5p, hsa-miR-3692-3p, hsa-miR-370-3p, hsa-miR-371a-5p,
hsa-miR-371b-3p, hsa-miR-371b-5p, hsa-miR-372-3p, hsa-miR-372-5p, hsa-miR-373-3p, hsa-miR-373-5p, hsa-miR-374a-3p, hsa-miR-374a-5p, hsa-miR-374b-3p, hsa-miR-374b-5p, hsa-miR-374c-5p, hsa-miR-375-3p, hsa-miR-376a-3p, hsa-miR-376c-3p, hsa-miR-377-3p, hsa-miR-377-5p, hsa-miR-378a-3p, hsa-miR-378a-5p, hsa-miR-378b, hsa-miR-378c, hsa-miR-378d, hsa-miR-378e, hsa-miR-378f, hsa-miR-378g, hsa-miR-378h,
hsa-miR-378i, hsa-miR-379-5p, hsa-miR-381-3p, hsa-miR-382-3p, hsa-miR-384, hsa-miR-3910, hsa-miR-3913-3p, hsa-miR-3913-5p, hsa-miR-3914, hsa-miR-3915, hsa-miR-3918, hsa-miR-3920, hsa-miR-3922-5p, hsa-miR-3925-5p, hsa-miR-3926, hsa-miR-3927-3p, hsa-miR-3928-3p, hsa-miR-3929, hsa-miR-3940-3p, hsa-miR-3941, hsa-miR-3942-3p, hsa-miR-3945, hsa-miR-3973, hsa-miR-3976, hsa-miR-3978,
hsa-miR-409-3p, hsa-miR-410-5p, hsa-miR-411-5p, hsa-miR-421, hsa-miR-422a, hsa-miR-423-3p, hsa-miR-423-5p, hsa-miR-424-5p, hsa-miR-425-5p, hsa-miR-4251, hsa-miR-4252, hsa-miR-4253, hsa-miR-4255, hsa-miR-4260, hsa-miR-4265, hsa-miR-4270, hsa-miR-4271, hsa-miR-4277, hsa-miR-4279, hsa-miR-4282, hsa-miR-4283, hsa-miR-4284, hsa-miR-4286, hsa-miR-4287, hsa-miR-4289,
hsa-miR-429, hsa-miR-4290, hsa-miR-4291, hsa-miR-4292, hsa-miR-4294, hsa-miR-4295, hsa-miR-4296, hsa-miR-4297, hsa-miR-4298, hsa-miR-4299, hsa-miR-4308, hsa-miR-4309, hsa-miR-431-5p, hsa-miR-4310, hsa-miR-4311, hsa-miR-4313, hsa-miR-4316, hsa-miR-4322, hsa-miR-4324, hsa-miR-4328, hsa-miR-433-5p, hsa-miR-4420, hsa-miR-4421, hsa-miR-4423-3p, hsa-miR-4423-5p,
hsa-miR-4424, hsa-miR-4425, hsa-miR-4428, hsa-miR-4430, hsa-miR-4433a-3p, hsa-miR-4433a-5p, hsa-miR-4433b-5p, hsa-miR-4435, hsa-miR-4436a, hsa-miR-4436b-3p, hsa-miR-4438, hsa-miR-4439, hsa-miR-4441, hsa-miR-4446-3p, hsa-miR-4446-5p, hsa-miR-4450, hsa-miR-4452, hsa-miR-4455, hsa-miR-4458, hsa-miR-4462, hsa-miR-4465, hsa-miR-4467, hsa-miR-4469, hsa-miR-4474-5p, hsa-miR-4477a,
hsa-miR-4478, hsa-miR-4480, hsa-miR-4485-5p, hsa-miR-4487, hsa-miR-4488, hsa-miR-4489, hsa-miR-4492, hsa-miR-4493, hsa-miR-4495, hsa-miR-4498, hsa-miR-449a, hsa-miR-449b-5p, hsa-miR-449c-5p, hsa-miR-4500, hsa-miR-4501, hsa-miR-4502, hsa-miR-4505, hsa-miR-450a-1-3p, hsa-miR-450b-3p, hsa-miR-450b-5p, hsa-miR-4511, hsa-miR-4512, hsa-miR-4514, hsa-miR-4516, hsa-miR-451b,
hsa-miR-452-5p, hsa-miR-4520-3p, hsa-miR-4520-5p, hsa-miR-4521, hsa-miR-4524a-3p, hsa-miR-4524a-5p, hsa-miR-4524b-3p, hsa-miR-4524b-5p, hsa-miR-4525, hsa-miR-4528, hsa-miR-4530, hsa-miR-4533, hsa-miR-4537, hsa-miR-454-3p, hsa-miR-455-3p, hsa-miR-4632-5p, hsa-miR-4635, hsa-miR-4638-3p, hsa-miR-4640-5p, hsa-miR-4643, hsa-miR-4645-3p, hsa-miR-4646-5p, hsa-miR-4648, hsa-miR-4649-3p, hsa-miR-4650-5p,
hsa-miR-4651, hsa-miR-4652-3p, hsa-miR-4653-3p, hsa-miR-4654, hsa-miR-4656, hsa-miR-4659a-3p, hsa-miR-4659b-3p, hsa-miR-466, hsa-miR-4664-5p, hsa-miR-4665-5p, hsa-miR-4666a-3p, hsa-miR-4666a-5p, hsa-miR-4667-3p, hsa-miR-4667-5p, hsa-miR-4668-3p, hsa-miR-4668-5p, hsa-miR-4671-3p, hsa-miR-4671-5p, hsa-miR-4675, hsa-miR-4676-3p, hsa-miR-4677-3p, hsa-miR-4679, hsa-miR-4684-3p, hsa-miR-4684-5p, hsa-miR-4685-3p,
hsa-miR-4685-5p, hsa-miR-4690-5p, hsa-miR-4691-5p, hsa-miR-4692, hsa-miR-4693-3p, hsa-miR-4695-3p, hsa-miR-4695-5p, hsa-miR-4697-3p, hsa-miR-4697-5p, hsa-miR-4699-3p, hsa-miR-4700-5p, hsa-miR-4701-5p, hsa-miR-4708-3p, hsa-miR-4709-3p, hsa-miR-4710, hsa-miR-4711-5p, hsa-miR-4713-3p, hsa-miR-4713-5p, hsa-miR-4720-3p, hsa-miR-4720-5p, hsa-miR-4722-3p, hsa-miR-4722-5p, hsa-miR-4723-3p, hsa-miR-4723-5p, hsa-miR-4724-5p,
hsa-miR-4725-3p, hsa-miR-4725-5p, hsa-miR-4726-5p, hsa-miR-4728-3p, hsa-miR-4728-5p, hsa-miR-4729, hsa-miR-4731-5p, hsa-miR-4732-5p, hsa-miR-4733-3p, hsa-miR-4734, hsa-miR-4735-5p, hsa-miR-4736, hsa-miR-4738-5p, hsa-miR-4739, hsa-miR-4740-3p, hsa-miR-4741, hsa-miR-4742-3p, hsa-miR-4743-3p, hsa-miR-4747-5p, hsa-miR-4751, hsa-miR-4752, hsa-miR-4753-3p, hsa-miR-4753-5p, hsa-miR-4755-3p, hsa-miR-4755-5p,
hsa-miR-4756-5p, hsa-miR-4757-5p, hsa-miR-4761-5p, hsa-miR-4762-3p, hsa-miR-4762-5p, hsa-miR-4763-3p, hsa-miR-4763-5p, hsa-miR-4766-3p, hsa-miR-4767, hsa-miR-4768-3p, hsa-miR-4768-5p, hsa-miR-4769-3p, hsa-miR-4769-5p, hsa-miR-4772-3p, hsa-miR-4775, hsa-miR-4778-3p, hsa-miR-4779, hsa-miR-4781-5p, hsa-miR-4783-5p, hsa-miR-4784, hsa-miR-4789-3p, hsa-miR-4789-5p, hsa-miR-4795-5p, hsa-miR-4796-3p, hsa-miR-4799-3p,
hsa-miR-4799-5p, hsa-miR-4800-5p, hsa-miR-4804-3p, hsa-miR-483-3p, hsa-miR-484, hsa-miR-485-5p, hsa-miR-486-3p, hsa-miR-486-5p, hsa-miR-488-3p, hsa-miR-489-3p, hsa-miR-490-3p, hsa-miR-490-5p, hsa-miR-491-5p, hsa-miR-493-5p, hsa-miR-495-3p, hsa-miR-495-5p, hsa-miR-497-5p, hsa-miR-499a-3p, hsa-miR-499b-3p, hsa-miR-5000-3p, hsa-miR-5001-5p, hsa-miR-5002-3p, hsa-miR-5002-5p, hsa-miR-5004-5p, hsa-miR-5006-3p,
hsa-miR-5008-3p, hsa-miR-5009-5p, hsa-miR-500a-5p, hsa-miR-500b-3p, hsa-miR-501-5p, hsa-miR-5010-3p, hsa-miR-5010-5p, hsa-miR-5011-5p, hsa-miR-503-3p, hsa-miR-503-5p, hsa-miR-504-3p, hsa-miR-505-3p, hsa-miR-505-5p, hsa-miR-507, hsa-miR-5088-3p, hsa-miR-5088-5p, hsa-miR-5089-3p, hsa-miR-5089-5p, hsa-miR-510-3p, hsa-miR-510-5p, hsa-miR-5100, hsa-miR-511-3p, hsa-miR-511-5p, hsa-miR-512-3p, hsa-miR-512-5p,
hsa-miR-513a-5p, hsa-miR-515-5p, hsa-miR-516b-5p, hsa-miR-5189-5p, hsa-miR-518c-5p, hsa-miR-5193, hsa-miR-5194, hsa-miR-5195-3p, hsa-miR-5196-5p, hsa-miR-5197-3p, hsa-miR-519a-3p, hsa-miR-519b-3p, hsa-miR-519c-3p, hsa-miR-519d-3p, hsa-miR-519e-5p, hsa-miR-520a-3p, hsa-miR-520b-3p, hsa-miR-520c-3p, hsa-miR-520d-3p, hsa-miR-520d-5p, hsa-miR-520e-3p, hsa-miR-520f-3p, hsa-miR-520g-3p, hsa-miR-520h, hsa-miR-524-3p,
hsa-miR-524-5p, hsa-miR-525-3p, hsa-miR-526b-3p, hsa-miR-526b-5p, hsa-miR-532-3p, hsa-miR-541-5p, hsa-miR-543, hsa-miR-544a, hsa-miR-544b, hsa-miR-545-3p, hsa-miR-548a-3p, hsa-miR-548a-5p, hsa-miR-548ab, hsa-miR-548ac, hsa-miR-548ad-5p, hsa-miR-548ae-3p, hsa-miR-548ae-5p, hsa-miR-548ah-3p, hsa-miR-548ah-5p, hsa-miR-548aj-3p, hsa-miR-548aj-5p, hsa-miR-548ak, hsa-miR-548am-3p, hsa-miR-548am-5p, hsa-miR-548ao-3p,
hsa-miR-548ap-5p, hsa-miR-548aq-3p, hsa-miR-548aq-5p, hsa-miR-548ar-3p, hsa-miR-548ar-5p, hsa-miR-548as-5p, hsa-miR-548at-3p, hsa-miR-548at-5p, hsa-miR-548au-3p, hsa-miR-548au-5p, hsa-miR-548av-3p, hsa-miR-548av-5p, hsa-miR-548aw, hsa-miR-548ay-3p, hsa-miR-548ay-5p, hsa-miR-548az-3p, hsa-miR-548az-5p, hsa-miR-548b-5p, hsa-miR-548bb-3p, hsa-miR-548bb-5p, hsa-miR-548c-3p, hsa-miR-548c-5p, hsa-miR-548d-3p, hsa-miR-548d-5p, hsa-miR-548e-3p,
hsa-miR-548e-5p, hsa-miR-548f-3p, hsa-miR-548f-5p, hsa-miR-548g-3p, hsa-miR-548g-5p, hsa-miR-548h-3p, hsa-miR-548h-5p, hsa-miR-548i, hsa-miR-548j-3p, hsa-miR-548j-5p, hsa-miR-548k, hsa-miR-548l, hsa-miR-548n, hsa-miR-548o-5p, hsa-miR-548p, hsa-miR-548s, hsa-miR-548t-5p, hsa-miR-548u, hsa-miR-548v, hsa-miR-548w, hsa-miR-548x-3p, hsa-miR-548x-5p, hsa-miR-548y, hsa-miR-548z, hsa-miR-549a-3p,
hsa-miR-550a-3-5p, hsa-miR-550a-5p, hsa-miR-551b-5p, hsa-miR-552-3p, hsa-miR-557, hsa-miR-5571-3p, hsa-miR-558, hsa-miR-5581-3p, hsa-miR-5581-5p, hsa-miR-5582-3p, hsa-miR-5582-5p, hsa-miR-5584-5p, hsa-miR-5585-3p, hsa-miR-5586-5p, hsa-miR-5588-5p, hsa-miR-5589-3p, hsa-miR-5589-5p, hsa-miR-559, hsa-miR-5590-3p, hsa-miR-564, hsa-miR-5680, hsa-miR-5681a, hsa-miR-5688, hsa-miR-5689, hsa-miR-569,
hsa-miR-5690, hsa-miR-5692a, hsa-miR-5693, hsa-miR-5696, hsa-miR-5698, hsa-miR-5699-3p, hsa-miR-570-3p, hsa-miR-5701, hsa-miR-5702, hsa-miR-573, hsa-miR-574-3p, hsa-miR-574-5p, hsa-miR-577, hsa-miR-5787, hsa-miR-579-3p, hsa-miR-580-3p, hsa-miR-580-5p, hsa-miR-582-5p, hsa-miR-584-3p, hsa-miR-587, hsa-miR-588, hsa-miR-590-3p, hsa-miR-590-5p, hsa-miR-591, hsa-miR-593-3p,
hsa-miR-595, hsa-miR-599, hsa-miR-603, hsa-miR-605-3p, hsa-miR-606, hsa-miR-607, hsa-miR-6072, hsa-miR-6075, hsa-miR-6076, hsa-miR-6077, hsa-miR-6078, hsa-miR-608, hsa-miR-6080, hsa-miR-6086, hsa-miR-6089, hsa-miR-609, hsa-miR-6090, hsa-miR-610, hsa-miR-612, hsa-miR-6126, hsa-miR-6131, hsa-miR-6132, hsa-miR-6134, hsa-miR-615-3p, hsa-miR-616-3p,
hsa-miR-616-5p, hsa-miR-618, hsa-miR-619-3p, hsa-miR-619-5p, hsa-miR-623, hsa-miR-624-3p, hsa-miR-625-5p, hsa-miR-627-3p, hsa-miR-627-5p, hsa-miR-628-3p, hsa-miR-630, hsa-miR-631, hsa-miR-633, hsa-miR-637, hsa-miR-638, hsa-miR-640, hsa-miR-642a-5p, hsa-miR-644a, hsa-miR-646, hsa-miR-6499-3p, hsa-miR-6500-3p, hsa-miR-6501-3p, hsa-miR-6501-5p, hsa-miR-6502-5p, hsa-miR-6504-3p,
hsa-miR-6505-5p, hsa-miR-6506-5p, hsa-miR-6507-3p, hsa-miR-6507-5p, hsa-miR-6508-3p, hsa-miR-651-3p, hsa-miR-6511a-5p, hsa-miR-6513-3p, hsa-miR-6513-5p, hsa-miR-6514-3p, hsa-miR-6515-5p, hsa-miR-6516-5p, hsa-miR-652-3p, hsa-miR-653-3p, hsa-miR-653-5p, hsa-miR-655-3p, hsa-miR-655-5p, hsa-miR-656-3p, hsa-miR-657, hsa-miR-658, hsa-miR-660-3p, hsa-miR-662, hsa-miR-663a, hsa-miR-663b, hsa-miR-664a-3p,
hsa-miR-664b-3p, hsa-miR-665, hsa-miR-670-3p, hsa-miR-6715a-3p, hsa-miR-6715b-3p, hsa-miR-6721-5p, hsa-miR-6722-3p, hsa-miR-6722-5p, hsa-miR-6724-5p, hsa-miR-6727-3p, hsa-miR-6730-5p, hsa-miR-6731-3p, hsa-miR-6731-5p, hsa-miR-6732-3p, hsa-miR-6733-5p, hsa-miR-6734-5p, hsa-miR-6735-3p, hsa-miR-6735-5p, hsa-miR-6736-3p, hsa-miR-6737-3p, hsa-miR-6738-5p, hsa-miR-6739-5p, hsa-miR-6740-3p, hsa-miR-6740-5p, hsa-miR-6741-3p,
hsa-miR-6742-3p, hsa-miR-6744-3p, hsa-miR-6744-5p, hsa-miR-6745, hsa-miR-6747-3p, hsa-miR-6748-5p, hsa-miR-6749-3p, hsa-miR-675-3p, hsa-miR-675-5p, hsa-miR-6750-5p, hsa-miR-6751-5p, hsa-miR-6752-3p, hsa-miR-6754-5p, hsa-miR-6756-3p, hsa-miR-6756-5p, hsa-miR-6757-5p, hsa-miR-6758-3p, hsa-miR-6758-5p, hsa-miR-6759-3p, hsa-miR-6760-3p, hsa-miR-6760-5p, hsa-miR-6762-3p, hsa-miR-6762-5p, hsa-miR-6766-5p, hsa-miR-6768-3p,
hsa-miR-6769b-3p, hsa-miR-6770-5p, hsa-miR-6772-5p, hsa-miR-6773-5p, hsa-miR-6777-3p, hsa-miR-6778-3p, hsa-miR-6778-5p, hsa-miR-6779-3p, hsa-miR-6779-5p, hsa-miR-6780a-3p, hsa-miR-6780a-5p, hsa-miR-6780b-5p, hsa-miR-6781-5p, hsa-miR-6782-3p, hsa-miR-6783-3p, hsa-miR-6783-5p, hsa-miR-6785-5p, hsa-miR-6787-3p, hsa-miR-6787-5p, hsa-miR-6788-5p, hsa-miR-6789-3p, hsa-miR-6791-3p, hsa-miR-6791-5p, hsa-miR-6792-3p, hsa-miR-6793-5p,
hsa-miR-6795-3p, hsa-miR-6796-3p, hsa-miR-6797-3p, hsa-miR-6797-5p, hsa-miR-6798-5p, hsa-miR-6799-3p, hsa-miR-6799-5p, hsa-miR-6800-5p, hsa-miR-6802-3p, hsa-miR-6802-5p, hsa-miR-6803-5p, hsa-miR-6805-5p, hsa-miR-6806-5p, hsa-miR-6807-5p, hsa-miR-6808-5p, hsa-miR-6809-3p, hsa-miR-6811-3p, hsa-miR-6814-3p, hsa-miR-6815-5p, hsa-miR-6816-3p, hsa-miR-6816-5p, hsa-miR-6817-3p, hsa-miR-6817-5p, hsa-miR-6818-3p, hsa-miR-6818-5p,
hsa-miR-6819-3p, hsa-miR-6820-3p, hsa-miR-6820-5p, hsa-miR-6822-3p, hsa-miR-6822-5p, hsa-miR-6823-5p, hsa-miR-6825-5p, hsa-miR-6826-3p, hsa-miR-6829-3p, hsa-miR-6829-5p, hsa-miR-6831-5p, hsa-miR-6832-3p, hsa-miR-6832-5p, hsa-miR-6833-3p, hsa-miR-6833-5p, hsa-miR-6836-5p, hsa-miR-6837-5p, hsa-miR-6838-5p, hsa-miR-6840-3p, hsa-miR-6845-3p, hsa-miR-6845-5p, hsa-miR-6846-3p, hsa-miR-6846-5p, hsa-miR-6847-3p, hsa-miR-6847-5p,
hsa-miR-6848-5p, hsa-miR-6849-3p, hsa-miR-6850-3p, hsa-miR-6851-5p, hsa-miR-6852-5p, hsa-miR-6853-5p, hsa-miR-6854-3p, hsa-miR-6856-5p, hsa-miR-6857-5p, hsa-miR-6859-3p, hsa-miR-6860, hsa-miR-6862-5p, hsa-miR-6865-5p, hsa-miR-6867-5p, hsa-miR-6869-5p, hsa-miR-6870-5p, hsa-miR-6871-3p, hsa-miR-6872-3p, hsa-miR-6872-5p, hsa-miR-6873-3p, hsa-miR-6875-3p, hsa-miR-6877-3p, hsa-miR-6877-5p, hsa-miR-6878-5p, hsa-miR-6879-5p,
hsa-miR-6880-5p, hsa-miR-6881-3p, hsa-miR-6883-5p, hsa-miR-6884-5p, hsa-miR-6885-3p, hsa-miR-6885-5p, hsa-miR-6887-3p, hsa-miR-6888-3p, hsa-miR-6889-3p, hsa-miR-6890-3p, hsa-miR-6891-3p, hsa-miR-6892-3p, hsa-miR-6893-3p, hsa-miR-6893-5p, hsa-miR-6894-3p, hsa-miR-6895-3p, hsa-miR-6895-5p, hsa-miR-7-5p, hsa-miR-708-5p, hsa-miR-7106-5p, hsa-miR-7107-5p, hsa-miR-7108-3p, hsa-miR-7108-5p, hsa-miR-7109-5p, hsa-miR-711,
hsa-miR-7110-3p, hsa-miR-7111-3p, hsa-miR-7111-5p, hsa-miR-7112-3p, hsa-miR-7112-5p, hsa-miR-7113-3p, hsa-miR-7113-5p, hsa-miR-7114-3p, hsa-miR-7114-5p, hsa-miR-7151-3p, hsa-miR-7152-5p, hsa-miR-7156-3p, hsa-miR-7157-3p, hsa-miR-7157-5p, hsa-miR-7158-3p, hsa-miR-7158-5p, hsa-miR-7159-5p, hsa-miR-7160-3p, hsa-miR-7160-5p, hsa-miR-7161-5p, hsa-miR-7162-3p, hsa-miR-744-3p, hsa-miR-744-5p, hsa-miR-7515, hsa-miR-760,
hsa-miR-762, hsa-miR-764, hsa-miR-765, hsa-miR-766-5p, hsa-miR-767-5p, hsa-miR-769-3p, hsa-miR-769-5p, hsa-miR-770-5p, hsa-miR-7843-5p, hsa-miR-7847-3p, hsa-miR-7849-3p, hsa-miR-7853-5p, hsa-miR-7856-5p, hsa-miR-7974, hsa-miR-7975, hsa-miR-7977, hsa-miR-8052, hsa-miR-8054, hsa-miR-8055, hsa-miR-8058, hsa-miR-8062, hsa-miR-8063, hsa-miR-8066, hsa-miR-8069, hsa-miR-8071,
hsa-miR-8073, hsa-miR-8076, hsa-miR-8079, hsa-miR-8080, hsa-miR-8081, hsa-miR-8083, hsa-miR-8084, hsa-miR-8085, hsa-miR-8089, hsa-miR-8485, hsa-miR-874-3p, hsa-miR-874-5p, hsa-miR-875-5p, hsa-miR-877-3p, hsa-miR-885-3p, hsa-miR-887-5p, hsa-miR-888-5p, hsa-miR-890, hsa-miR-891a-3p, hsa-miR-892b, hsa-miR-892c-3p, hsa-miR-892c-5p, hsa-miR-9-3p, hsa-miR-9-5p, hsa-miR-922,
hsa-miR-924, hsa-miR-92a-3p, hsa-miR-92b-3p, hsa-miR-93-3p, hsa-miR-93-5p, hsa-miR-933, hsa-miR-935, hsa-miR-936, hsa-miR-937-3p, hsa-miR-937-5p, hsa-miR-939-3p, hsa-miR-939-5p, hsa-miR-940, hsa-miR-942-5p, hsa-miR-943, hsa-miR-944, hsa-miR-95-5p, hsa-miR-9500, hsa-miR-96-5p, hsa-miR-98-3p, hsa-miR-98-5p, hsa-miR-99a-5p
